# Dv1 neuroblast

Organism: Drosophila melanogaster
Source: FlyBase phenotype annotations (phenotypic class, or the anatomical structure affected)

Neuroblast 1 of the ventral deutocerebrum.

Genes whose perturbation gives this phenotype (1):
- vnd (ventral nervous system defective): vnd<6> (embryonic stage 11) PMID:17038517

Identifier: FBbt:00005960
Parent terms: is a ventral deutocerebral neuroblast
